# TG(20:4(8Z,11Z,14Z,17Z)/20:5(5Z,8Z,11Z,14Z,17Z)/20:5(5Z,8Z,11Z,14Z,17Z))

Organism: Homo sapiens
Source: Harmonizome dataset HMDB Metabolites of Enzymes
Set type: metabolite
Association: protein-metabolite associations by manual literature curation
Measurement: association by literature curation

Genes (34):
- APOA1 (apolipoprotein A1)
- APOA4 (apolipoprotein A4)
- APOA5 (apolipoprotein A5)
- APOB (apolipoprotein B)
- APOC3 (apolipoprotein C3)
- APOE (apolipoprotein E)
- CD36 (CD36 molecule (CD36 blood group))
- CEL (carboxyl ester lipase)
- CES1 (carboxylesterase 1)
- CETP (cholesteryl ester transfer protein)
- CPT1A (carnitine palmitoyltransferase 1A)
- CPT1B (carnitine palmitoyltransferase 1B)
- CPT2 (carnitine palmitoyltransferase 2)
- DGAT1 (diacylglycerol O-acyltransferase 1)
- DGAT2 (diacylglycerol O-acyltransferase 2)
- LIPA (lipase A, lysosomal acid type)
- LIPC (lipase C, hepatic type)
- LIPE (lipase E, hormone sensitive type)
- LIPF (lipase F, gastric type)
- LIPG (lipase G, endothelial type)
- LPL (lipoprotein lipase)
- MGLL (monoglyceride lipase)
- MOGAT1 (monoacylglycerol O-acyltransferase 1)
- MOGAT2 (monoacylglycerol O-acyltransferase 2)
- MOGAT3 (monoacylglycerol O-acyltransferase 3)
- MTTP (microsomal triglyceride transfer protein)
- P4HB (prolyl 4-hydroxylase subunit beta)
- PLB1 (phospholipase B1)
- PNLIP (pancreatic lipase)
- PNLIPRP1 (pancreatic lipase related protein 1)
- PNLIPRP2 (pancreatic lipase related protein 2 (gene/pseudogene))
- PNPLA3 (patatin like domain 3, 1-acylglycerol-3-phosphate O-acyltransferase)
- PNPLA4 (patatin like domain 4, phospholipase and triacylglycerol lipase)
- SLC27A1 (solute carrier family 27 member 1)

Link: http://www.hmdb.ca/metabolites/HMDB55667
